# 2-acylglycerol O-acyltransferase activity

Organism: Homo sapiens
Source: Gene Ontology annotations
Aspect: molecular function
Evidence codes: EXP inferred from experiment; IBA biological aspect of ancestor; IDA direct assay; IEA electronic annotation; ISS sequence or structural similarity; TAS traceable author statement

Catalysis of the reaction: acyl-CoA + 2-acylglycerol = CoA + diacylglycerol.

Genes annotated directly (8):
- DGAT2 (diacylglycerol O-acyltransferase 2): enables, IEA
- DGAT1 (diacylglycerol O-acyltransferase 1): enables, IEA
- MOGAT2 (monoacylglycerol O-acyltransferase 2): enables, IDA PMID:27184406; TAS; IEA; IBA
- MOGAT3 (monoacylglycerol O-acyltransferase 3): enables, EXP PMID:12618427; IDA PMID:27184406; TAS; IEA
- LPGAT1 (lysophosphatidylglycerol acyltransferase 1): enables, IEA; ISS
- MOGAT1 (monoacylglycerol O-acyltransferase 1): enables, TAS; IEA
- TMEM68 (transmembrane protein 68): enables, IEA; ISS
- AWAT2 (acyl-CoA wax alcohol acyltransferase 2): enables, TAS; IEA

Identifier: GO:0003846
Parent terms: is a acylglycerol O-acyltransferase activity
